Gene list: contractures of the joints of the upper limbs
Species: Homo sapiens
Database: Harmonizome dataset HPO Gene-Disease Associations
Link: http://compbio.charite.de/hpoweb/showterm?id=HP:0100360
Set type: phenotype
Association: gene-phenotype associations by mapping disease genes to disease phenotypes
Measurement: association by data aggregation

Genes (167):
CCBE1, SRD5A3, LFNG, AMER1, KDM5C, UROS, DES, WNT5A, TPM2, TRPS1, SMOC1, DYM, HSPG2, PSMB8, ECEL1, PIGL, MEGF10, LAMB3, ORC1, XYLT1, DOK7, ORC6, SLC35A3, COL6A3, SRCAP,
MED12, NIPBL, ADAMTSL2, GJB2, CRKL, CTDP1, BCR, GDF5, FBN1, TCTN3, MYH3, MESP2, TRPV4, TUBB3, NAA10, TBX15, HOXD13, TMEM70, ERCC2, PLOD2, TP63, ZDHHC9, UPF3B, DDR2, CDH3,
LARGE1, ACTG2, ABCD3, SCARF2, CNTN1, FBN2, UBA1, PQBP1, ALG3, GABRD, FERMT1, PITX1, PEX5, COL11A2, NSD1, ESCO2, ARID1B, PIEZO2, PRG4, DHCR24, ERCC1, FGD1, TFAP2A, TBX3, NOD2,
ITGB4, MYBPC1, SKI, CDT1, PYCR1, EMD, ALX3, RAPSN, CHRNA1, COL6A2, BMP4, EMG1, SH3PXD2B, CCN6, EFNB1, FLNA, PLEKHG5, ZMPSTE24, OCRL, RNU4ATAC, SHH, FLVCR1, PTDSS1, BPNT2, PAX3,
MBTPS2, TNNT1, MAFB, KCNAB2, CHRND, LAMC2, ECE1, LIFR, CHST3, ANTXR2, ATR, TNNT3, COL11A1, NOG, CLCF1, SLC16A2, COL6A1, CHRNG, SETBP1, CDC6, ERCC5, EZH2, CPT2, IGHMBP2, MAPK1,
PLOD3, TNNI2, RAB23, PRDM16, LMNA, COL12A1, NLRP3, PHGDH, TGFBR1, TGFBR2, ROR2, WNT7A, ERCC6, LMBR1, IKBKG, SLC39A13, RUNX2, FGFR2, HES7, KAT6B, POR, GPC3, MMP2, ASXL1, SLC29A3,
BCOR, ORC4, LAMA3, DHODH, CANT1, FAT4, PORCN, GJA1, B3GAT3, COL17A1, CRLF1, FGFR3, GPC4, DLL3, SLC26A2, L1CAM, GLI3
